Organism: Caenorhabditis elegans
Source: WormBase anatomy annotations

Genes expressed here (4):
- F21D5.9 (C2H2-type domain-containing protein): WBPaper00040986
- mls-1 (T-box transcription factor mls-1): WBPaper00005080
- nid-1 (Nidogen): WBPaper00003979
- pal-1 (Homeobox protein pal-1): WBPaper00004499

Genes expressed here: WBPaper00006525 (114):
- adss-1 (Adenylosuccinate synthetase)
- aldo-1 (Fructose-bisphosphate aldolase 1)
- arf-1 (ADP-ribosylation factor 1-like 2)
- atg-16.1 (Autophagic-related protein 16.1)
- atgl-1 (PNPLA domain-containing protein;Patatin-like phospholipase domain-containing protein atgl-1)
- atp-2 (ATP synthase subunit beta, mitochondrial)
- btbd-10 (BTB domain-containing protein)
- C29H12.2 (Sugar phosphate transporter domain-containing protein)
- C32F10.8 (alanine transaminase)
- cbpl-1 (Cortactin-binding protein-2 N-terminal domain-containing protein)
- cct-2 (T-complex protein 1 subunit beta)
- cdh-4 (Cadherin-4)
- cnt-2 (Arf-GAP with ANK repeat and PH domain-containing protein cnt-2)
- copb-1 (Coatomer subunit beta)
- cwc-15 (Spliceosome-associated protein CWC15 homolog)
- D2045.9 (Glycosyltransferase 25 family member)
- ddx-17 (RNA helicase)
- dhhc-4 (DHHC-types zinc finger protein;Palmitoyltransferase;Zinc finger DHHC domain-containing protein 4)
- E02D9.1 (K Homology domain-containing protein)
- eif-2gamma (protein-synthesizing GTPase)
- eif-3.H (Eukaryotic translation initiation factor 3 subunit H)
- eif-3.L (Eukaryotic translation initiation factor 3 subunit L)
- elo-1 (Long chain fatty acid elongase 1)
- erd-2.1 (ER lumen protein-retaining receptor erd-2.1)
- erp-44.1 (Thioredoxin domain-containing protein)
- F33H2.3 (Acidic leucine-rich nuclear phosphoprotein 32-related protein 1)
- F38A1.8 (SRP54-type proteins GTP-binding domain-containing protein)
- F43B10.1 (EF-hand domain-containing protein)
- F52D10.2 (PID domain-containing protein)
- fath-1 (Fatty acid 2-hydroxylase)
- frm-4 (FERM domain-containing protein)
- fubl-1 (K Homology domain-containing protein)
- gpa-7 (Guanine nucleotide-binding protein alpha-7 subunit)
- gsnl-1 (Gelsolin-like protein 1)
- hrg-13 (Heme Responsive Gene)
- hsp-3 (Heat shock 70 kDa protein C)
- hsp-70 (Heat shock protein 70)
- idha-1 (putative isocitrate dehydrogenase)
- ife-4 (Eukaryotic translation initiation factor 4E-4)
- isp-1 (Cytochrome b-c1 complex subunit Rieske, mitochondrial)
- kap-1 (Kinesin-associated protein)
- larp-1 (La-related protein 1)
- let-92 (Serine/threonine-protein phosphatase 2A catalytic subunit)
- lgc-34 (Neurotransmitter-gated ion-channel ligand-binding domain-containing protein)
- lmbr-1 (LIMR family protein R05D3.2)
- M106.3 (Prostaglandin reductase 2)
- mbf-1 (HTH cro/C1-type domain-containing protein)
- mig-38 (Abnormal cell migration protein 38)
- mig-6 (Papilin)
- mtch-1 (Mitochondrial carrier)
- nhl-1 (RING finger protein nhl-1;RING-type domain-containing protein)
- nra-4 (Nicotinic receptor-associated protein 4)
- ost-1 (Kazal-like domain-containing protein;SPARC)
- paa-1 (putative serine/threonine-protein phosphatase PP2A regulatory subunit)
- peli-1 (Protein pellino)
- pgph-2 (Phosphoglycolate phosphatase)
- ppk-2 (1-phosphatidylinositol-5-phosphate 4-kinase)
- pqbp-1.1 (WW domain-containing protein)
- ptb-1 (RRM domain-containing protein)
- rab-1 (RAB family)
- rab-6.2 (Ras-related protein rab-6.2)
- rbm-26 (C3H1-type domain-containing protein;RRM domain-containing protein)
- repo-1 (Splicing factor 3A subunit 2)
- rpl-12 (Large ribosomal subunit protein uL11)
- rpl-34 (Large ribosomal subunit protein eL34)
- rpn-8 (26S proteasome non-ATPase regulatory subunit 7)
- rps-21 (Small ribosomal subunit protein eS21)
- rps-29 (Small ribosomal subunit protein uS14)
- rpsa-1 (Small ribosomal subunit protein uS2)
- rpt-3 (putative 26S proteasome regulatory subunit 6B)
- rpt-5 (26S protease regulatory subunit 6A)
- rpy-1 (43 kDa receptor-associated protein of the synapse homolog)
- rskn-2 (Putative ribosomal protein S6 kinase alpha-2;Ribosomal protein S6 kinase)
- rsp-8 (RNA-binding protein;RRM domain-containing protein)
- sahd-1 (Deoxynucleoside triphosphate triphosphohydrolase sahd-1)
- sams-3 (putative S-adenosylmethionine synthase 3)
- sft-4 (Surfeit locus protein 4 homolog)
- sftb-2 (PSP proline-rich domain-containing protein)
- sir-2.2 (NAD-dependent protein deacylase sir-2.2)
- snr-1 (Small nuclear ribonucleoprotein Sm D3)
- snr-5 (putative small nuclear ribonucleoprotein F)
- sra-2 (Serpentine receptor class alpha-2)
- srpa-68 (Signal recognition particle subunit SRP68)
- stau-1 (DRBM domain-containing protein)
- stn-1 (Syntrophin-1)
- sucg-1 (Succinate--CoA ligase)
- swan-2 (WD_REPEATS_REGION domain-containing protein)
- T10B11.6 (Transmembrane protein 53)
- T22D1.3 (CBS domain-containing protein;Inosine-5'-monophosphate dehydrogenase)
- T28C6.7 (Kinesin motor domain-containing protein)
- T28D6.4 (Nephrocystin 3-like N-terminal domain-containing protein)
- tmed-10 (GOLD domain-containing protein)
- tns-1 (Tensin homolog)
- tnt-2 (Troponin T)
- tre-2 (Trehalase)
- tsn-1 (Staphylococcal nuclease domain-containing protein 1)
- ttyh-1 (Protein tweety homolog 1)
- twf-2 (Twinfilin)
- unc-120 (Serum response factor homolog)
- unc-36 (Voltage-dependent calcium channel unc-36)
- unc-6 (Netrin unc-6)
- unc-70 (Spectrin beta chain)
- vdac-1 (putative voltage-dependent anion-selective channel)
- vps-36 (Vacuolar protein-sorting-associated protein 36)
- W02B3.4 (uncharacterized protein)
- W08F4.3 (Sigma non-opioid intracellular receptor 1)
- wdr-23 (DDB1- and CUL4-associated factor 11 homolog)
- wdr-48 (WD repeat-containing protein 48 homolog)
- xbx-6 (Protein lifeguard 1-like)
- Y41D4A.4 (Transmembrane 9 superfamily member)
- Y48C3A.1 (ncRNA)
- Y53C12B.1 (U3 small nucleolar RNA-associated protein 13 C-terminal domain-containing protein)
- Y71F9AL.9 (CUE domain-containing protein)
- zag-1 (Zinc finger E-box-binding homeobox protein zag-1)

Structure: mu_int_R
right intestinal muscle cell, attach to intestine and body wall anterior to anus
Identifier: WBbt:0003822
Parent terms: is a intestinal muscle
